adult heart (part 2 of 4)
Drosophila melanogaster, Alliance of Genome Resources curated wild-type expression

The caudal, pulsatile region of the adult dorsal vessel. It extends from the first to the sixth abdominal segment, lying just below the surface of the cuticle, and has four pairs of ostia (Curtis et al., 1999). It is supported along the midline of the body by a series of paired alary muscles, suspensory fibrils and a rudimentary dorsal diaphragm (Miller, 1950). The caudal end is closed and is attached to the 6th abdominal tergite and to the dorsal wall of the rectal sac. The wall of the heart consists of a single muscular layer containing circular striated fibers and scattered lateral nuclei. On the ventral side, an outer layer or longitudinal muscles extends the whole length except for the caudal end.

Identifier: FBbt:00003154
Parent terms: is a multi-tissue structure; part of adult dorsal vessel
Child terms with annotated genes: adult heart muscle cell (2)

Genes expressed here, continued:
- CG6126: (day 10 of adulthood, mass spec); (day 48 of adulthood, mass spec); 41 more
- CG6178: (day 38 of adulthood, mass spec); (day 17 of adulthood, mass spec); 41 more
- CG6180: (day 26 of adulthood, mass spec); (day 15 of adulthood, mass spec); 41 more
- CG6225: (day 29 of adulthood, mass spec); (day 15 of adulthood, mass spec); 41 more
- CG6287: (day 18 of adulthood, mass spec); (day 31 of adulthood, mass spec); 41 more
- CG6310: (day 7 of adulthood, mass spec); (day 44 of adulthood, mass spec); 41 more
- CG6329: (day 21 of adulthood, mass spec); (day 9 of adulthood, mass spec); 41 more
- CG6415: (day 26 of adulthood, mass spec); (day 25 of adulthood, mass spec); 41 more
- CG6638: (day 21 of adulthood, mass spec); (day 23 of adulthood, mass spec); 41 more
- CG6878: (day 20 of adulthood, mass spec); (day 9 of adulthood, mass spec); 41 more
- CG6983: (day 26 of adulthood, mass spec); (day 32 of adulthood, mass spec); 41 more
- CG6984: (day 33 of adulthood, mass spec); (day 28 of adulthood, mass spec); 41 more
- CG7322: (day 10 of adulthood, mass spec); (day 8 of adulthood, mass spec); 41 more
- CG7378: (day 13 of adulthood, mass spec); (day 42 of adulthood, mass spec); 41 more
- CG7382: (day 41 of adulthood, mass spec); (day 26 of adulthood, mass spec); 41 more
- CG7394: (day 8 of adulthood, mass spec); (day 46 of adulthood, mass spec); 41 more
- CG7506: (day 24 of adulthood, mass spec); (day 39 of adulthood, mass spec); 41 more
- CG7523: (day 7 of adulthood, mass spec); (day 45 of adulthood, mass spec); 41 more
- CG7639: (day 7 of adulthood, mass spec); (day 28 of adulthood, mass spec); 41 more
- CG7646: (day 42 of adulthood, mass spec); (day 19 of adulthood, mass spec); 41 more
- CG7675: (day 41 of adulthood, mass spec); (day 27 of adulthood, mass spec); 41 more
- CG7772 (uncharacterized protein): (day 32 of adulthood, mass spec); (day 46 of adulthood, mass spec); 41 more
- CG7910: (day 27 of adulthood, mass spec); (day 36 of adulthood, mass spec); 41 more
- CG7920: (day 48 of adulthood, mass spec); (day 26 of adulthood, mass spec); 41 more
- CG7970 (uncharacterized protein): (day 18 of adulthood, mass spec); (day 45 of adulthood, mass spec); 41 more
- CG7997: (day 16 of adulthood, mass spec); (day 46 of adulthood, mass spec); 41 more
- CG8031: (day 8 of adulthood, mass spec); (day 24 of adulthood, mass spec); 41 more
- CG8036: (day 46 of adulthood, mass spec); (day 24 of adulthood, mass spec); 41 more
- CG8042: (day 8 of adulthood, mass spec); (day 42 of adulthood, mass spec); 41 more
- CG8066: (day 36 of adulthood, mass spec); (day 35 of adulthood, mass spec); 41 more
- CG8320: (day 24 of adulthood, mass spec); (day 36 of adulthood, mass spec); 41 more
- CG8475 (uncharacterized protein): (day 40 of adulthood, mass spec); (day 42 of adulthood, mass spec); 41 more
- CG8531 (uncharacterized protein): (day 17 of adulthood, mass spec); (day 36 of adulthood, mass spec); 41 more
- CG8547: (day 12 of adulthood, mass spec); (day 25 of adulthood, mass spec); 41 more
- CG8654: (day 11 of adulthood, mass spec); (day 22 of adulthood, mass spec); 41 more
- CG8728: (day 8 of adulthood, mass spec); (day 26 of adulthood, mass spec); 41 more
- CG8768: (day 23 of adulthood, mass spec); (day 42 of adulthood, mass spec); 41 more
- CG8839: (day 49 of adulthood, mass spec); (day 34 of adulthood, mass spec); 41 more
- CG8888: (day 19 of adulthood, mass spec); (day 9 of adulthood, mass spec); 41 more
- CG8993: (day 22 of adulthood, mass spec); (day 27 of adulthood, mass spec); 41 more
- CG9231: (day 39 of adulthood, mass spec); (day 40 of adulthood, mass spec); 41 more
- CG9297: (day 43 of adulthood, mass spec); (day 44 of adulthood, mass spec); 41 more
- CG9302: (day 33 of adulthood, mass spec); (day 14 of adulthood, mass spec); 41 more
- CG9331: (day 46 of adulthood, mass spec); (day 34 of adulthood, mass spec); 41 more
- CG9338: (day 9 of adulthood, mass spec); (day 29 of adulthood, mass spec); 41 more
- CG9391: (day 36 of adulthood, mass spec); (day 34 of adulthood, mass spec); 41 more
- CG9399: (day 40 of adulthood, mass spec); (day 35 of adulthood, mass spec); 41 more
- CG9416: (day 24 of adulthood, mass spec); (day 26 of adulthood, mass spec); 41 more
- CG9458: (day 36 of adulthood, mass spec); (day 18 of adulthood, mass spec); 41 more
- CG9512: (day 20 of adulthood, mass spec); (day 40 of adulthood, mass spec); 41 more
- CG9547: (day 15 of adulthood, mass spec); (day 14 of adulthood, mass spec); 41 more
- CG9577: (day 30 of adulthood, mass spec); (day 37 of adulthood, mass spec); 41 more
- CG9921: (day 8 of adulthood, mass spec); (day 43 of adulthood, mass spec); 41 more
- Chc: (day 8 of adulthood, mass spec); (day 18 of adulthood, mass spec); 41 more
- Chchd3: (day 25 of adulthood, mass spec); (day 29 of adulthood, mass spec); 41 more
- Chd64: (day 9 of adulthood, mass spec); (day 7 of adulthood, mass spec); 41 more
- cher: (day 20 of adulthood, mass spec); (day 34 of adulthood, mass spec); 41 more
- chic: (day 14 of adulthood, mass spec); (day 36 of adulthood, mass spec); 41 more
- CHOp24: (day 42 of adulthood, mass spec); (day 13 of adulthood, mass spec); 41 more
- Cisd2: (day 49 of adulthood, mass spec); (day 17 of adulthood, mass spec); 41 more
- CkIIalpha: (day 45 of adulthood, mass spec); (day 20 of adulthood, mass spec); 41 more
- Clc: (day 13 of adulthood, mass spec); (day 47 of adulthood, mass spec); 41 more
- ClpX: (day 15 of adulthood, mass spec); (day 22 of adulthood, mass spec); 41 more
- clu: (day 17 of adulthood, mass spec); (day 8 of adulthood, mass spec); 41 more
- Cmpk: (day 26 of adulthood, mass spec); (day 41 of adulthood, mass spec); 41 more
- CNBP: (day 29 of adulthood, mass spec); (day 40 of adulthood, mass spec); 41 more
- cni: (day 37 of adulthood, mass spec); (day 44 of adulthood, mass spec); 41 more
- Cnx99A: (day 43 of adulthood, mass spec); (day 38 of adulthood, mass spec); 41 more
- Coa7: (day 27 of adulthood, mass spec); (day 35 of adulthood, mass spec); 41 more
- Col4a1: (day 16 of adulthood, mass spec); (day 34 of adulthood, mass spec); 41 more
- cold: (day 7 of adulthood, mass spec); (day 22 of adulthood, mass spec); 41 more
- colt: (day 10 of adulthood, mass spec); (day 16 of adulthood, mass spec); 41 more
- Cont: (day 15 of adulthood, mass spec); (day 23 of adulthood, mass spec); 41 more
- Coq3 (Coenzyme Q3): (day 27 of adulthood, mass spec); (day 39 of adulthood, mass spec); 41 more
- Coq6: (day 16 of adulthood, mass spec); (day 18 of adulthood, mass spec); 41 more
- Coq9: (day 17 of adulthood, mass spec); (day 32 of adulthood, mass spec); 41 more
- cora: (day 7 of adulthood, mass spec); (day 16 of adulthood, mass spec); 41 more
- coro: (day 27 of adulthood, mass spec); (day 48 of adulthood, mass spec); 41 more
- cort: (day 17 of adulthood, mass spec); (day 46 of adulthood, mass spec); 41 more
- COX4 (Cytochrome c oxidase subunit 4): (day 14 of adulthood, mass spec); (day 46 of adulthood, mass spec); 41 more
- COX5A (Cytochrome c oxidase subunit 5A): (day 34 of adulthood, mass spec); (day 43 of adulthood, mass spec); 41 more
- COX5B: (day 20 of adulthood, mass spec); (day 8 of adulthood, mass spec); 41 more
- COX6B: (day 40 of adulthood, mass spec); (day 34 of adulthood, mass spec); 41 more
- COX7A: (day 36 of adulthood, mass spec); (day 28 of adulthood, mass spec); 41 more
- Cp15: (day 29 of adulthood, mass spec); (day 32 of adulthood, mass spec); 41 more
- Cp16: (day 36 of adulthood, mass spec); (day 23 of adulthood, mass spec); 41 more
- Cp19 (Chorion protein 19): (day 15 of adulthood, mass spec); (day 22 of adulthood, mass spec); 41 more
- Cp36: (day 29 of adulthood, mass spec); (day 18 of adulthood, mass spec); 41 more
- Cp38: (day 17 of adulthood, mass spec); (day 16 of adulthood, mass spec); 41 more
- cpa: (day 20 of adulthood, mass spec); (day 9 of adulthood, mass spec); 41 more
- Cpr: (day 37 of adulthood, mass spec); (day 33 of adulthood, mass spec); 41 more
- Cpr49Ae: (day 25 of adulthood, mass spec); (day 41 of adulthood, mass spec); 41 more
- Cpr64Ab: (day 16 of adulthood, mass spec); (day 38 of adulthood, mass spec); 41 more
- Cpr64Ad: (day 25 of adulthood, mass spec); (day 19 of adulthood, mass spec); 41 more
- CPT2: (day 36 of adulthood, mass spec); (day 44 of adulthood, mass spec); 41 more
- CRAT: (day 13 of adulthood, mass spec); (day 42 of adulthood, mass spec); 41 more
- CREG: (day 27 of adulthood, mass spec); (day 36 of adulthood, mass spec); 41 more
- crok: (day 23 of adulthood, mass spec); (day 33 of adulthood, mass spec); 41 more
- CSN8: (day 47 of adulthood, mass spec); (day 32 of adulthood, mass spec); 41 more
- ctp: (day 10 of adulthood, mass spec); (day 37 of adulthood, mass spec); 41 more
- Ctr1B (Copper transporter 1B): (day 30 of adulthood, mass spec); (day 44 of adulthood, mass spec); 41 more
- CtsB: (day 32 of adulthood, mass spec); (day 14 of adulthood, mass spec); 41 more
- CtsF (Cathepsin F): (day 38 of adulthood, mass spec); (day 23 of adulthood, mass spec); 41 more
- CtsK1: (day 28 of adulthood, mass spec); (day 17 of adulthood, mass spec); 41 more
- CtsK2: (day 46 of adulthood, mass spec); (day 49 of adulthood, mass spec); 41 more
- CtsL1 (Cathepsin L1): (day 9 of adulthood, mass spec); (day 27 of adulthood, mass spec); 41 more
- Cubn: (day 19 of adulthood, mass spec); (day 12 of adulthood, mass spec); 41 more
- Cubn2: (day 14 of adulthood, mass spec); (day 39 of adulthood, mass spec); 41 more
- Cyp1: (day 32 of adulthood, mass spec); (day 48 of adulthood, mass spec); 41 more
- Cyp12a4: (day 23 of adulthood, mass spec); (day 41 of adulthood, mass spec); 41 more
- Cyp4d20: (day 14 of adulthood, mass spec); (day 40 of adulthood, mass spec); 41 more
- Cyp4g1: (day 36 of adulthood, mass spec); (day 41 of adulthood, mass spec); 41 more
- Cyp6a2: (day 49 of adulthood, mass spec); (day 23 of adulthood, mass spec); 41 more
- Cyp6a23 (Cytochrome P450 6a23): (day 45 of adulthood, mass spec); (day 29 of adulthood, mass spec); 41 more
- Cyp6g1: (day 26 of adulthood, mass spec); (day 8 of adulthood, mass spec); 41 more
- Cyp9f2: (day 14 of adulthood, mass spec); (day 10 of adulthood, mass spec); 41 more
- cype (cyclope): (day 35 of adulthood, mass spec); (day 14 of adulthood, mass spec); 41 more
- Cyt-b5: (day 11 of adulthood, mass spec); (day 10 of adulthood, mass spec); 41 more
- Cyt-b5-r: (day 7 of adulthood, mass spec); (day 32 of adulthood, mass spec); 41 more
- Cyt-c-p: (day 32 of adulthood, mass spec); (day 16 of adulthood, mass spec); 41 more
- Cyt-c1: (day 25 of adulthood, mass spec); (day 30 of adulthood, mass spec); 41 more
- D2hgdh: (day 22 of adulthood, mass spec); (day 48 of adulthood, mass spec); 41 more
- Daao2: (day 35 of adulthood, mass spec); (day 24 of adulthood, mass spec); 41 more
- Dad1: (day 29 of adulthood, mass spec); (day 30 of adulthood, mass spec); 41 more
- Dap160 (Dynamin associated protein 160): (day 44 of adulthood, mass spec); (day 17 of adulthood, mass spec); 41 more
- Dbct: (day 39 of adulthood, mass spec); (day 41 of adulthood, mass spec); 41 more
- Dci: (day 16 of adulthood, mass spec); (day 19 of adulthood, mass spec); 41 more
- DCTN1-p150: (day 46 of adulthood, mass spec); (day 14 of adulthood, mass spec); 41 more
- deltaCOP: (day 40 of adulthood, mass spec); (day 37 of adulthood, mass spec); 41 more
- DENR: (day 19 of adulthood, mass spec); (day 18 of adulthood, mass spec); 41 more
- Desat1 (Desaturase 1): (day 35 of adulthood, mass spec); (day 44 of adulthood, mass spec); 41 more
- Dhc64C: (day 8 of adulthood, mass spec); (day 29 of adulthood, mass spec); 41 more
- Dhod (Dihydroorotate dehydrogenase): (day 13 of adulthood, mass spec); (day 14 of adulthood, mass spec); 41 more
- Dhpr (Dihydropteridine reductase): (day 20 of adulthood, mass spec); (day 32 of adulthood, mass spec); 41 more
- Dhrs4: (day 24 of adulthood, mass spec); (day 36 of adulthood, mass spec); 41 more
- Dic1 (Dicarboxylate carrier 1): (day 38 of adulthood, mass spec); (day 45 of adulthood, mass spec); 41 more
- Diedel3: (day 42 of adulthood, mass spec); (day 15 of adulthood, mass spec); 41 more
- Dif: (day 32 of adulthood, mass spec); (day 36 of adulthood, mass spec); 41 more
- Dip-B: (day 12 of adulthood, mass spec); (day 22 of adulthood, mass spec); 41 more
- dl: (day 19 of adulthood, mass spec); (day 36 of adulthood, mass spec); 41 more
- Dld: (day 24 of adulthood, mass spec); (day 35 of adulthood, mass spec); 41 more
- dlg1: (day 34 of adulthood, mass spec); (day 12 of adulthood, mass spec); 41 more
- dod: (day 35 of adulthood, mass spec); (day 36 of adulthood, mass spec); 41 more
- Dp1: (day 39 of adulthood, mass spec); (day 26 of adulthood, mass spec); 41 more
- Dpm1: (day 45 of adulthood, mass spec); (day 41 of adulthood, mass spec); 41 more
- Dpm3: (day 28 of adulthood, mass spec); (day 19 of adulthood, mass spec); 41 more
- DppIII: (day 14 of adulthood, mass spec); (day 25 of adulthood, mass spec); 41 more
- drk: (day 45 of adulthood, mass spec); (day 41 of adulthood, mass spec); 41 more
- Droj2: (day 39 of adulthood, mass spec); (day 43 of adulthood, mass spec); 41 more
- Dys (Dystrophin): (adult stage, immunohistochemistry) PMID:18221418; (adult stage, RT-PCR) PMID:19074289
- Eaat1: (day 11 of adulthood, mass spec); (day 23 of adulthood, mass spec); 41 more
- Ebp: (day 11 of adulthood, mass spec); (day 41 of adulthood, mass spec); 41 more
- EbpIII (Ejaculatory bulb protein III): (day 9 of adulthood, mass spec); (day 22 of adulthood, mass spec); 41 more
- Echs1: (day 34 of adulthood, mass spec); (day 23 of adulthood, mass spec); 41 more
- ECSIT: (day 21 of adulthood, mass spec); (day 45 of adulthood, mass spec); 41 more
- Ect3: (day 33 of adulthood, mass spec); (day 21 of adulthood, mass spec); 41 more
- eEF1alpha1: (day 7 of adulthood, mass spec); (day 31 of adulthood, mass spec); 41 more
- eEF1beta: (day 13 of adulthood, mass spec); (day 35 of adulthood, mass spec); 41 more
- eEF1delta: (day 28 of adulthood, mass spec); (day 41 of adulthood, mass spec); 41 more
- eEF1gamma: (day 27 of adulthood, mass spec); (day 8 of adulthood, mass spec); 41 more
- eEF2: (day 26 of adulthood, mass spec); (day 31 of adulthood, mass spec); 41 more
- eEF5: (day 15 of adulthood, mass spec); (day 46 of adulthood, mass spec); 41 more
- Eglp4: (day 14 of adulthood, mass spec); (day 48 of adulthood, mass spec); 41 more
- Egm: (day 33 of adulthood, mass spec); (day 19 of adulthood, mass spec); 41 more
- eIF2α: (day 49 of adulthood, mass spec); (day 8 of adulthood, mass spec); 41 more
- eIF2γ: (day 49 of adulthood, mass spec); (day 22 of adulthood, mass spec); 41 more
- eIF3c: (day 39 of adulthood, mass spec); (day 35 of adulthood, mass spec); 41 more
- eIF3d1: (day 48 of adulthood, mass spec); (day 17 of adulthood, mass spec); 41 more
- eIF3e: (day 44 of adulthood, mass spec); (day 8 of adulthood, mass spec); 41 more
- eIF3h: (day 21 of adulthood, mass spec); (day 46 of adulthood, mass spec); 41 more
- eIF3i: (day 21 of adulthood, mass spec); (day 10 of adulthood, mass spec); 41 more
- eIF3k: (day 23 of adulthood, mass spec); (day 11 of adulthood, mass spec); 41 more
- eIF3l: (day 18 of adulthood, mass spec); (day 27 of adulthood, mass spec); 41 more
- eIF4A: (day 45 of adulthood, mass spec); (day 41 of adulthood, mass spec); 41 more
- eIF4E1: (day 39 of adulthood, mass spec); (day 44 of adulthood, mass spec); 41 more
- Eig71Ed: (day 12 of adulthood, mass spec); (day 47 of adulthood, mass spec); 41 more
- Elk (Eag-like K[+] channel): (adult stage, RT-PCR) PMID:19074289
- EloB (Elongin B): (day 45 of adulthood, mass spec); (day 30 of adulthood, mass spec); 41 more
- eloF: (day 49 of adulthood, mass spec); (day 15 of adulthood, mass spec); 41 more
- EMC2B: (day 30 of adulthood, mass spec); (day 15 of adulthood, mass spec); 41 more
- EMC3 (ER membrane protein complex subunit 3): (day 37 of adulthood, mass spec); (day 42 of adulthood, mass spec); 41 more
- EMC4: (day 13 of adulthood, mass spec); (day 44 of adulthood, mass spec); 41 more
- EMC5: (day 49 of adulthood, mass spec); (day 19 of adulthood, mass spec); 41 more
- EMC6: (day 12 of adulthood, mass spec); (day 20 of adulthood, mass spec); 41 more
- EMC8-9: (day 32 of adulthood, mass spec); (day 46 of adulthood, mass spec); 41 more
- emp: (day 19 of adulthood, mass spec); (day 18 of adulthood, mass spec); 41 more
- Eno: (day 12 of adulthood, mass spec); (day 30 of adulthood, mass spec); 41 more
- eRF1: (day 22 of adulthood, mass spec); (day 37 of adulthood, mass spec); 41 more
- Ero1L: (day 16 of adulthood, mass spec); (day 30 of adulthood, mass spec); 41 more
- ERp44 (Endoplasmic reticulum protein 44): (day 10 of adulthood, mass spec); (day 27 of adulthood, mass spec); 41 more
- ERp60: (day 24 of adulthood, mass spec); (day 48 of adulthood, mass spec); 41 more
- Est-6: (day 38 of adulthood, mass spec); (day 23 of adulthood, mass spec); 41 more
- Esyt2: (day 17 of adulthood, mass spec); (day 19 of adulthood, mass spec); 41 more
- Etf-QO: (day 7 of adulthood, mass spec); (day 44 of adulthood, mass spec); 41 more
- Etfb (Electron transfer flavoprotein beta subunit): (day 13 of adulthood, mass spec); (day 9 of adulthood, mass spec); 41 more
- fabp: (day 19 of adulthood, mass spec); (day 9 of adulthood, mass spec); 41 more
- Fad2: (day 15 of adulthood, mass spec); (day 23 of adulthood, mass spec); 41 more
- Fas2: (day 13 of adulthood, mass spec); (day 15 of adulthood, mass spec); 41 more
- FASN1: (day 25 of adulthood, mass spec); (day 30 of adulthood, mass spec); 41 more
- FASN2: (day 13 of adulthood, mass spec); (day 24 of adulthood, mass spec); 41 more
- FASN3: (day 17 of adulthood, mass spec); (day 12 of adulthood, mass spec); 41 more
- Fatp1: (day 24 of adulthood, mass spec); (day 25 of adulthood, mass spec); 41 more
- fau: (day 17 of adulthood, mass spec); (day 14 of adulthood, mass spec); 41 more
- fax: (day 28 of adulthood, mass spec); (day 47 of adulthood, mass spec); 41 more
- fbp: (day 18 of adulthood, mass spec); (day 36 of adulthood, mass spec); 41 more
- Fbp1: (day 21 of adulthood, mass spec); (day 11 of adulthood, mass spec); 41 more
- Fbp2: (day 25 of adulthood, mass spec); (day 43 of adulthood, mass spec); 41 more
- Fdx2: (day 8 of adulthood, mass spec); (day 31 of adulthood, mass spec); 41 more
- FeCH: (day 43 of adulthood, mass spec); (day 26 of adulthood, mass spec); 41 more
- Fer1HCH: (day 29 of adulthood, mass spec); (day 10 of adulthood, mass spec); 41 more
- Fer2LCH: (day 44 of adulthood, mass spec); (day 46 of adulthood, mass spec); 41 more
- Fhos: (day 21 of adulthood, mass spec); (day 25 of adulthood, mass spec); 41 more
- Fib: (day 13 of adulthood, mass spec); (day 21 of adulthood, mass spec); 41 more
- Fit1: (day 14 of adulthood, mass spec); (day 46 of adulthood, mass spec); 41 more
- Fkbp12 (FK506-binding protein 12kD): (day 9 of adulthood, mass spec); (day 25 of adulthood, mass spec); 41 more
- Fkbp14: (day 43 of adulthood, mass spec); (day 28 of adulthood, mass spec); 41 more
- Fkbp39: (day 9 of adulthood, mass spec); (day 19 of adulthood, mass spec); 41 more
- fln: (day 12 of adulthood, mass spec); (day 37 of adulthood, mass spec); 41 more
- Flo1: (day 19 of adulthood, mass spec); (day 25 of adulthood, mass spec); 41 more
- Flo2: (day 43 of adulthood, mass spec); (day 40 of adulthood, mass spec); 41 more
- flr: (day 42 of adulthood, mass spec); (day 10 of adulthood, mass spec); 41 more
- fon: (day 37 of adulthood, mass spec); (day 7 of adulthood, mass spec); 41 more
- Fuca: (day 20 of adulthood, mass spec); (day 34 of adulthood, mass spec); 41 more
- Fum1: (day 17 of adulthood, mass spec); (day 19 of adulthood, mass spec); 41 more
- fwe: (day 19 of adulthood, mass spec); (day 37 of adulthood, mass spec); 41 more
- Gal: (day 20 of adulthood, mass spec); (day 49 of adulthood, mass spec); 41 more
- Galk: (day 27 of adulthood, mass spec); (day 43 of adulthood, mass spec); 41 more
- Galphao: (day 47 of adulthood, mass spec); (day 48 of adulthood, mass spec); 41 more
- Galphaq: (day 49 of adulthood, mass spec); (day 27 of adulthood, mass spec); 41 more
- Gapdh1: (day 39 of adulthood, mass spec); (day 21 of adulthood, mass spec); 41 more
- Gapdh2: (day 40 of adulthood, mass spec); (day 9 of adulthood, mass spec); 41 more
- Gar1: (day 27 of adulthood, mass spec); (day 14 of adulthood, mass spec); 41 more
- gas: (day 16 of adulthood, mass spec); (day 47 of adulthood, mass spec); 41 more
- Gbeta13F: (day 49 of adulthood, mass spec); (day 24 of adulthood, mass spec); 41 more
- Gcat: (day 39 of adulthood, mass spec); (day 33 of adulthood, mass spec); 41 more
- GCS2alpha: (day 39 of adulthood, mass spec); (day 13 of adulthood, mass spec); 41 more
- GCS2beta: (day 15 of adulthood, mass spec); (day 32 of adulthood, mass spec); 41 more
- Gdh (Glutamate dehydrogenase): (day 32 of adulthood, mass spec); (day 45 of adulthood, mass spec); 41 more
- Gdi (GDP dissociation inhibitor): (day 39 of adulthood, mass spec); (day 10 of adulthood, mass spec); 41 more
- Gel: (day 41 of adulthood, mass spec); (day 37 of adulthood, mass spec); 41 more
- Ggamma1: (day 41 of adulthood, mass spec); (day 27 of adulthood, mass spec); 41 more
- GILT1: (day 47 of adulthood, mass spec); (day 16 of adulthood, mass spec); 41 more
- GILT2: (day 12 of adulthood, mass spec); (day 16 of adulthood, mass spec); 41 more
- Gk2 (Glycerol kinase 2): (day 48 of adulthood, mass spec); (day 21 of adulthood, mass spec); 41 more
- glob1: (day 48 of adulthood, mass spec); (day 33 of adulthood, mass spec); 41 more
- Glt: (day 9 of adulthood, mass spec); (day 10 of adulthood, mass spec); 41 more
- Glyp: (day 15 of adulthood, mass spec); (day 33 of adulthood, mass spec); 41 more
- Glys: (day 27 of adulthood, mass spec); (day 14 of adulthood, mass spec); 41 more
- Got1: (day 39 of adulthood, mass spec); (day 8 of adulthood, mass spec); 41 more
- Got2: (day 40 of adulthood, mass spec); (day 23 of adulthood, mass spec); 41 more
- Gp93: (day 31 of adulthood, mass spec); (day 26 of adulthood, mass spec); 41 more
- Gpdh1: (day 7 of adulthood, mass spec); (day 15 of adulthood, mass spec); 41 more
- Gpo1: (day 24 of adulthood, mass spec); (day 43 of adulthood, mass spec); 41 more
- Grasp65: (day 24 of adulthood, mass spec); (day 26 of adulthood, mass spec); 41 more
- Grp170 (Grp170 co-chaperone): (day 42 of adulthood, mass spec); (day 23 of adulthood, mass spec); 41 more
- grsm: (day 41 of adulthood, mass spec); (day 14 of adulthood, mass spec); 41 more
- Gs1: (day 27 of adulthood, mass spec); (day 44 of adulthood, mass spec); 41 more
- GstD1: (day 25 of adulthood, mass spec); (day 43 of adulthood, mass spec); 41 more
- GstE12: (day 39 of adulthood, mass spec); (day 27 of adulthood, mass spec); 41 more
- GstE3: (day 39 of adulthood, mass spec); (day 47 of adulthood, mass spec); 41 more
- GstE6: (day 46 of adulthood, mass spec); (day 7 of adulthood, mass spec); 41 more
- GstO3: (day 35 of adulthood, mass spec); (day 41 of adulthood, mass spec); 41 more
- GstS1: (day 28 of adulthood, mass spec); (day 47 of adulthood, mass spec); 41 more
- GstT1: (day 21 of adulthood, mass spec); (day 30 of adulthood, mass spec); 41 more
- Gtpx: (day 37 of adulthood, mass spec); (day 27 of adulthood, mass spec); 41 more
- Gyg: (day 25 of adulthood, mass spec); (day 29 of adulthood, mass spec); 41 more
- H15: (adult stage, in situ reporter) PMID:19074289; (adult stage, RT-PCR) PMID:19074289
- Hacd1: (day 20 of adulthood, mass spec); (day 23 of adulthood, mass spec); 41 more
- Hacl (2-hydroxyacyl-CoA lyase): (day 7 of adulthood, mass spec); (day 49 of adulthood, mass spec); 41 more
- Had1: (day 35 of adulthood, mass spec); (day 10 of adulthood, mass spec); 41 more
- Hand: (pharate adult stage P14, in situ reporter) PMID:21799905; (pharate adult stage P14, in situ reporter) PMID:20798602; 39 more
- Hao: (day 33 of adulthood, mass spec); (day 42 of adulthood, mass spec); 41 more
- hdly: (day 18 of adulthood, mass spec); (day 48 of adulthood, mass spec); 41 more
- Hel89B: (day 44 of adulthood, mass spec); (day 46 of adulthood, mass spec); 41 more
- Hexo1: (day 34 of adulthood, mass spec); (day 11 of adulthood, mass spec); 41 more
- Hexo2: (day 28 of adulthood, mass spec); (day 14 of adulthood, mass spec); 41 more
- Hibch: (day 46 of adulthood, mass spec); (day 45 of adulthood, mass spec); 41 more
- HINT1: (day 35 of adulthood, mass spec); (day 47 of adulthood, mass spec); 41 more
- His1:CG31617: (day 40 of adulthood, mass spec); (day 36 of adulthood, mass spec); 41 more
- His2Av: (day 33 of adulthood, mass spec); (day 42 of adulthood, mass spec); 41 more
- His2B:CG17949: (day 40 of adulthood, mass spec); (day 9 of adulthood, mass spec); 41 more
- His3.3B: (day 37 of adulthood, mass spec); (day 36 of adulthood, mass spec); 41 more
- His4r: (day 18 of adulthood, mass spec); (day 29 of adulthood, mass spec); 41 more
- hlk: (day 46 of adulthood, mass spec); (day 31 of adulthood, mass spec); 41 more
- Hml: (day 39 of adulthood, mass spec); (day 46 of adulthood, mass spec); 41 more
- Hmt-1: (day 31 of adulthood, mass spec); (day 13 of adulthood, mass spec); 41 more
- Hmu: (day 17 of adulthood, mass spec); (day 10 of adulthood, mass spec); 41 more
- hoip: (day 29 of adulthood, mass spec); (day 49 of adulthood, mass spec); 41 more
- how: (adult stage, in situ reporter) PMID:19074289
- Hrb87F (Heterogeneous nuclear ribonucleoprotein at 87F): (day 35 of adulthood, mass spec); (day 34 of adulthood, mass spec); 41 more
- hrm: (day 33 of adulthood, mass spec); (day 17 of adulthood, mass spec); 41 more
- Hsc70-2 (Heat shock protein 70 cognate 2): (day 35 of adulthood, mass spec); (day 11 of adulthood, mass spec); 41 more
- Hsc70-3 (Heat shock protein 70 cognate 3): (day 8 of adulthood, mass spec); (day 43 of adulthood, mass spec); 41 more
- Hsc70-4: (day 36 of adulthood, mass spec); (day 13 of adulthood, mass spec); 41 more
- Hsc70-5: (day 31 of adulthood, mass spec); (day 17 of adulthood, mass spec); 41 more
- Hsdl2: (day 17 of adulthood, mass spec); (day 37 of adulthood, mass spec); 41 more
- Hsp110 (Heat shock protein 110): (day 28 of adulthood, mass spec); (day 43 of adulthood, mass spec); 41 more
- Hsp23: (day 26 of adulthood, mass spec); (day 39 of adulthood, mass spec); 41 more
- Hsp60A: (day 10 of adulthood, mass spec); (day 37 of adulthood, mass spec); 41 more
- Hsp83: (day 20 of adulthood, mass spec); (day 32 of adulthood, mass spec); 41 more
- hts (hu li tai shao): (day 37 of adulthood, mass spec); (day 15 of adulthood, mass spec); 41 more
- ics: (day 21 of adulthood, mass spec); (day 23 of adulthood, mass spec); 41 more
- Idgf2: (day 16 of adulthood, mass spec); (day 29 of adulthood, mass spec); 41 more
- Idgf4 (Imaginal disc growth factor 4): (day 15 of adulthood, mass spec); (day 41 of adulthood, mass spec); 41 more
- Idgf6: (day 10 of adulthood, mass spec); (day 45 of adulthood, mass spec); 41 more
- Idh (Isocitrate dehydrogenase): (day 38 of adulthood, mass spec); (day 24 of adulthood, mass spec); 41 more
